GO term: regulation of postsynaptic membrane potential
Species: Homo sapiens
Database: Gene Ontology annotations
Description: Any process that modulates the potential difference across a post-synaptic membrane.
Identifier: GO:0060078
Synonyms: regulation of post-synaptic membrane potential
Parent terms: is a regulation of membrane potential
Child terms with annotated genes: excitatory postsynaptic potential (55); inhibitory postsynaptic potential (9)
Aspect: biological process
Evidence codes: IEA electronic annotation

Genes annotated directly: involved in, IEA (55):
GABRB1, GRIA1, GABRB2, GRIA3, KCNK1, CHRNB3, CHRNA1, RGS7BP, CHRNA9, GABRA1, NOS1, CHRNB4, CHRNA6, GABRE, GRID1, CHRNB2, KCNA2, CHRNA5, CHRNG, HCN1, GABRG2, GRM1, GRIA4, GABRD, GABRG3,
GABRA5, GLRB, KCND2, RGS7, GRIK4, ANO6, GRIK2, GRIA2, CHRFAM7A, GRIK5, GABRA3, GLRA2, GRIK1, GRIN3A, GABRA4, GABRA6, CHRNB1, GABRA2, CHRNA2, GABRR2, GRIK3, GABRG1, GRID2, GRM5, GRIN3B,
CHRNE, KCNT1, CHRM1, CHRNA10, CHRND

Complexes and other annotated entities (16):
- Neuronal nicotinic acetylcholine receptor complex, alpha7-beta2: involved in, IEA
- Neuronal nicotinic acetylcholine receptor complex, alpha2-beta2: involved in, IEA
- Neuronal nicotinic acetylcholine receptor complex, 2xalpha4-3xbeta2: involved in, IEA
- Neuronal nicotinic acetylcholine receptor complex, 3xalpha4-2xbeta2: involved in, IEA
- Neuronal nicotinic acetylcholine receptor complex, alpha3-alpha5-beta4: involved in, IEA
- Neuronal nicotinic acetylcholine receptor complex, alpha4-beta4: involved in, IEA
- Muscle-type nicotinic acetylcholine receptor complex, alpha1-beta1-delta-gamma: involved in, IEA
- Neuronal nicotinic acetylcholine receptor complex, alpha3-alpha5-beta2: involved in, IEA
- Neuronal nicotinic acetylcholine receptor complex, alpha9: involved in, IEA
- Neuronal nicotinic acetylcholine receptor complex, alpha3-beta2: involved in, IEA
- Muscle-type nicotinic acetylcholine receptor complex, alpha1-beta1-delta-epsilon: involved in, IEA
- Neuronal nicotinic acetylcholine receptor complex, alpha2-beta4: involved in, IEA
- Neuronal nicotinic acetylcholine receptor complex, alpha7: involved in, IEA
- Neuronal nicotinic acetylcholine receptor complex, alpha6-beta4: involved in, IEA
- Neuronal nicotinic acetylcholine receptor complex, alpha9-alpha10: involved in, IEA
- Neuronal nicotinic acetylcholine receptor complex, alpha3-beta4: involved in, IEA

Further genes annotated to more specific terms (43):
CHRNA4 CHRNA3 CHRNA7 P2RX5 GABRB3 LRRK2 P2RX6 MEF2C BEGAIN NLGN3 NPAS4 GRIN2C ADORA2A SYT1 RAB3GAP1 SLC17A7 DRD4 SLC29A1 GLRA3 GRIN2B MPP2 MET INSYN1 GLRA1 P2RX7
NPFF GRIN1 INSYN2A DRD2 HCRT ARRB2 P2RX3 GSK3A GRIN2D P2RX4 GRIN2A GSK3B P2RX2 ADORA1 AKT1 TRPV1 SLC1A7 P2RX1
